# resistance to chemicals: decreased (tacrolimus)

Organism: Saccharomyces cerevisiae S288C
Source: Saccharomyces Genome Database phenotype annotations

Genes whose perturbation gives this phenotype (65):
- BEM1 (phosphatidylinositol-3-phosphate-binding protein BEM1): null, systematic mutation set, weak sensitivity PMID:14661025; null, classical genetics PMID:15299026
- BTS1 (farnesyltranstransferase): null, systematic mutation set, moderate sensitivity PMID:14661025; null, classical genetics PMID:15299026
- CAX4 (dolichyldiphosphatase): null, classical genetics PMID:9725829; null, systematic mutation set, strong sensitivity PMID:14661025; null, classical genetics PMID:15299026
- CLC1 (clathrin light chain CLC1): null, systematic mutation set, strong sensitivity PMID:14661025
- CSF1 (Csf1p): null, classical genetics PMID:15299026
- DRS2 (aminophospholipid-translocating P4-type ATPase DRS2): null, systematic mutation set, weak sensitivity PMID:14661025
- ELO3 (fatty acid elongase ELO3): null, systematic mutation set, moderate sensitivity PMID:14661025; null, classical genetics PMID:15299026
- END3 (End3p): null, classical genetics PMID:15299026
- ERG2 (C-8 sterol isomerase ERG2): null, classical genetics PMID:15299026
- ERV14 (cornichon family protein): null, classical genetics PMID:15299026
- FKS1 (1,3-beta-D-glucan synthase): null, classical genetics PMID:7510323; null, systematic mutation set, strong sensitivity PMID:14661025; null, classical genetics PMID:15299026; 7 more
- FYV6 (Fyv6p): null, classical genetics PMID:15299026
- GAS1 (1,3-beta-glucanosyltransferase GAS1): null, systematic mutation set, moderate sensitivity PMID:14661025; null, classical genetics PMID:15299026
- GUP1 (O-acyltransferase): null, systematic mutation set, weak sensitivity PMID:14661025; null, classical genetics PMID:15299026
- HOM6 (homoserine dehydrogenase): null, classical genetics PMID:15299026
- ILM1 (Ilm1p): null, classical genetics PMID:15299026
- KCS1 (inositol polyphosphate kinase KCS1): null, classical genetics PMID:15299026
- KEX2 (kexin KEX2): null, systematic mutation set, moderate sensitivity PMID:14661025; null, classical genetics PMID:15299026
- KRE1 (Kre1p): null, systematic mutation set, weak sensitivity PMID:14661025
- KRE6 (beta-glucan synthesis-associated protein KRE6): null, classical genetics PMID:15299026
- LEM3 (Lem3p): null, classical genetics PMID:15299026
- NPL3 (mRNA-binding protein NPL3): null, classical genetics PMID:15299026
- OST3 (dolichyl-diphosphooligosaccharide--protein glycotransferase OST3): null, classical genetics PMID:15299026
- OST4 (olichyl-diphosphooligosaccharide--protein glycotransferase OST4): null, classical genetics PMID:15299026
- PEP3 (tethering complex subunit PEP3): null, classical genetics PMID:15299026
- PEP5 (tethering complex subunit PEP5): null, classical genetics PMID:15299026
- PMT2 (dolichyl-phosphate-mannose-protein mannosyltransferase PMT2): null, systematic mutation set, weak sensitivity PMID:14661025
- RGP1 (Rgp1p): null, systematic mutation set, weak sensitivity PMID:14661025; null, classical genetics PMID:15299026
- RML2 (mitochondrial 54S ribosomal protein uL2m RML2): null, classical genetics PMID:15299026
- RPN4 (stress-regulated transcription factor RPN4): null, systematic mutation set, weak sensitivity PMID:14661025
- RTC6 (mitochondrial 54S ribosomal protein bL36m RTC6): null, classical genetics PMID:15299026
- SAC1 (phosphatidylinositol-3-phosphatase SAC1): null, systematic mutation set, moderate sensitivity PMID:14661025; null, classical genetics PMID:15299026
- SEC28 (coatomer subunit epsilon): null, classical genetics PMID:15299026
- SHP1 (protein phosphatase regulator SHP1): null, classical genetics PMID:15299026
- SIN4 (Sin4p): null, classical genetics PMID:15299026
- SMI1 (Smi1p): null, systematic mutation set, weak sensitivity PMID:14661025
- SSN8 (cyclin-dependent protein serine/threonine kinase regulator SSN8): null, classical genetics PMID:15299026
- THP1 (Thp1p): null, systematic mutation set, strong sensitivity PMID:14661025; null, classical genetics PMID:15299026
- UBP3 (mRNA-binding ubiquitin-specific protease UBP3): null, classical genetics PMID:15299026
- VMA1 (H(+)-transporting V1 sector ATPase subunit A): null, classical genetics PMID:15299026
- VMA10 (H(+)-transporting V1 sector ATPase subunit G): null, systematic mutation set, strong sensitivity PMID:14661025
- VMA11 (H(+)-transporting V0 sector ATPase subunit c'): null, systematic mutation set, strong sensitivity PMID:14661025; null, classical genetics PMID:15299026
- VMA13 (H(+)-transporting V1 sector ATPase subunit H): null, systematic mutation set, strong sensitivity PMID:14661025
- VMA16 (H(+)-transporting V0 sector ATPase subunit c''): null, systematic mutation set, strong sensitivity PMID:14661025
- VMA2 (H(+)-transporting V1 sector ATPase subunit B): null, systematic mutation set, strong sensitivity PMID:14661025
- VMA21 (Vma21p): null, systematic mutation set, moderate sensitivity PMID:14661025; null, classical genetics PMID:15299026
- VMA22 (Vma22p): null, systematic mutation set, strong sensitivity PMID:14661025
- VMA3 (H(+)-transporting V0 sector ATPase subunit c): null, systematic mutation set, strong sensitivity PMID:14661025; null, classical genetics PMID:15299026
- VMA4 (H(+)-transporting V1 sector ATPase subunit E): null, systematic mutation set, strong sensitivity PMID:14661025; null, classical genetics PMID:15299026
- VMA5 (H(+)-transporting V1 sector ATPase subunit C): null, systematic mutation set, strong sensitivity PMID:14661025
- VMA6 (H(+)-transporting V0 sector ATPase subunit d): null, systematic mutation set, strong sensitivity PMID:14661025
- VMA7 (H(+)-transporting V1 sector ATPase subunit F): null, systematic mutation set, strong sensitivity PMID:14661025; null, classical genetics PMID:15299026
- VMA8 (H(+)-transporting V1 sector ATPase subunit D): null, classical genetics PMID:15299026
- VMA9 (H(+)-transporting V0 sector ATPase subunit e): null, classical genetics PMID:15299026
- VPH2 (Vph2p): null, systematic mutation set, strong sensitivity PMID:14661025
- VPS1 (dynamin-like GTPase VPS1): null, systematic mutation set, weak sensitivity PMID:14661025
- VPS15 (ubiquitin-binding serine/threonine protein kinase VPS15): null, classical genetics PMID:15299026
- VPS16 (tethering complex subunit VPS16): null, systematic mutation set, moderate sensitivity PMID:14661025
- VPS45 (Vps45p): null, classical genetics PMID:15299026
- VPS61 (Dubious open reading frame; unlikely to encode a functional protein, based on available experimental and comparative sequence data; not conserved in closely related Saccharomyces species; 4% of ORF overlaps the verified gene RGP1; deletion causes a vacuolar protein sorting defect): null, systematic mutation set, weak sensitivity PMID:14661025; null, classical genetics PMID:15299026
- VPS63 (Vps63p): null, systematic mutation set, weak sensitivity PMID:14661025; null, classical genetics PMID:15299026
- YKL118W: null, systematic mutation set, strong sensitivity PMID:14661025
- YOR331C: null, classical genetics PMID:15299026
- YPR099C (uncharacterized protein): null, classical genetics PMID:15299026
- YUR1 (mannosyltransferase YUR1): null, classical genetics PMID:15299026

Parent terms: is a resistance to chemicals: decreased
